# HMGXB4 (HMG-box containing 4) (part 1 of 3)

Organism: Homo sapiens
Source: TFLink, small- and large-scale evidence

Targets (8643):
STK11IP, SNRPE, B4GALT6, KAT8, MAGOHB, ZKSCAN3, MYOM3, KLHL42, SLC41A3, LBR, CLPB, COX8A, RMDN1, PRKAG1, G6PC3, EPS15, CHLSN, SLC6A11, CCAR2, CCDC142, CEP55, RUNDC1, SUPT7L, BEND6, NSUN6,
ADCY7, GATAD2B, ARHGAP25, SLC67A2, WDR74, TMEM165, ASH1L, GDPD1, TOX4, TM9SF1, KRABD3, SNF8, PDZD7, BIN1, UBE2J2, GTF2H3, VTA1, NFKB2, BNIP2, BAG3, CLINT1, PDSS1, GALNT18, GRPR, DNLZ,
CIMIP5, PRMT7, SLC38A10, IGFBP1, KLHL17, GRK2, DPH1, CPAP, ZNF354A, AGBL3, COMMD2, DCDC2, TMC8, TNFRSF14, OTUD7B, HOOK2, PWWP2B, DOK1, ATP5ME, CDK5R1, PDAP1, MED16, PHACTR2, TMEM37, TET1,
ZNF491, TYSND1, SLC38A7, C4orf46, RSRP1, TEAD1, ELF1, NEIL1, UQCC6, MYO1E, PPP1R3G, MIOS, CAMKK2, MRPL44, ZNF587, SFRP4, TMEM221, VPS53, SAMD11, CREB1, ADK, DDX3X, STK3, TTC19, AXIN1,
LPCAT1, SUFU, APOA1, ZC3H12C, NSUN7, BCKDK, NUP50, OLFML2B, LAMA5, C3orf52, DNM1L, PET117, GH1, MKRN3, KHK, RASAL3, JAGN1, TOMM5, RPS8, ZNF416, CABLES1, SKI, FXYD2, PITPNM1, STRN4,
CACHD1, METTL5, CYB5D2, NAA60, IGDCC4, PRR16, TMEM181, GTF2F2, BCAM, AMPD3, DHX9, SEC61B, ID3, RXFP4, HDHD2, PLA2G15, TM2D1, RALBP1, GLA, SCYL3, UPK3BL1, PRRC2C, YTHDC2, SECISBP2L, CETN3,
ADORA2A, CYGB, LTN1, SUN3, RAB14, COX7B, HTR1E, LASP1NB, NR2F2, ATAD2, RPL13, BCDIN3D, HEXIM1, CHRNB4, BRCA1, GATAD2A, ANXA2, GFI1, PRKAB1, LIMK2, PDSS2, NYNRIN, RNF114, KCNIP2, PNPT1,
ADAM28, PDXK, RGS12, TNNC1, TMEM35B, GSE1, KCTD14, ING1, ZNF28, SNRPN, EGLN2, PSMB1, ZNF549, EMID1, EMC1, HNRNPDL, LTBP3, ATP6V1E1, TMEM38A, EXOC1, SIRT2, COMMD1, PWWP2A, AIF1, FHOD3,
YBEY, CTSD, ADA, CCDC122, CBL, IRF9, COL1A1, HCN3, PAM16, SERPINE1, VPS9D1, COX16, ZDBF2, MAP2K1, PER2, DDX52, RUVBL1, FAM20C, SERPIND1, MOB3A, POLA2, GINS4, EIF5A2, C1QTNF1, RTN4IP1,
ANKRD36B, CHD6, BTF3, SMAGP, TBC1D19, LPAR1, PCDHGB1, INTS2, SLC25A19, KPNA2, MFSD2B, TMX1, CSGALNACT2, LMO7, RAP1GDS1, TRIM16, NCOR1, NCAPD3, TMLHE, ZBTB7B, CCN2, MRPL21, TUBA1B, HDAC1, APOC3,
PELI1, DYNLT2, PRELID2, RBSN, ALG8, HPCAL1, RPL18A, MBD2, CPLX2, SPOCD1, FAM20A, XPNPEP3, GPRC5B, USP15, NDUFV1, SLC22A9, ASF1A, EFNA4, SNURF, CASD1, TXNIP, CLNS1A, SEPSECS, PTBP1, MRPL54,
FAM111A, EDEM1, SDC1, IFT74, DCAF8, CORO7, TIFA, ALG14, SANBR, HINT1, U2SURP, SLC25A37, SLC25A44, TMEM198, GPC2, KANK2, TMEM214, LDHA, TUFM, RPL6, PLAUR, NUDC, MED13, DDX18, GK,
GPD1L, YJU2B, TBL1XR1, SERPINE2, ARPC5, ETV5, GTPBP4, GSK3B, ANP32E, MKS1, PPFIBP2, NUTF2, TMEM42, LRRC28, NFATC3, TTLL12, TACC3, RCOR1, BHLHE40, ERMN, GAS2, ATP5PD, ERCC5, NNT, H2BC14,
TOR1B, TMEM243, UTP23, DR1, UCHL3, SMARCA4, PALM2AKAP2, FBXL14, WDR45B, FAM184A, SNRPD1, BORCS8, KIAA1328, RAB3IL1, CCNDBP1, WDR5B, FBXO38, STX6, PDGFC, FBXW4, TJP3, FAM168B, ZNF827, ZC4H2, ARMCX3,
CDK3, CNPY2, SLC36A1, RABGAP1, TUBA4A, PIGZ, VKORC1, VPS11, TBC1D4, DNAJC11, ZBTB38, PTP4A2, LSR, PLA2G4D, EEIG2, TMED4, TOMM20L, SNX27, NEK1, STX3, MCL1, EMC6, ZSCAN9, PMVK, SMCHD1,
GARNL3, GSX1, LCORL, RIC1, SRD5A3, SLC45A4, TBL1X, ZNF709, TMEM209, ZNF266, UXS1, ATRAID, ZNF3, REP15, SYNDIG1L, NISCH, CCDC102A, SUCLA2, EVPL, TMED7, PCDHA8, H2AC14, RPS3, CDKL1, RPS17,
ZNF189, NMRAL1, ARMC1, TTC27, ANAPC2, MATN1, EFCAB7, CENPX, PEX6, TUBB2B, NQO2, SPCS2, DHPS, MRPL28, GAREM1, SLC7A2, TMEM208, CASP10, ELK4, PCNX4, PA2G4, EFNA2, KCTD5, MOV10L1, SAV1,
DMAC2, BAP1, GPX3, USP28, NAA25, FAM199X, MGME1, UBE2V1, SIKE1, FAHD2A, UBE2T, MAGEF1, DGKD, BNIP1, BAK1, DAZAP1, WDR3, DLST, COL6A1, EHD4, TSPAN31, HSF2BP, UBAP2L, NOL7, COPA,
ODC1, AFAP1, ART5, PROCA1, NPR3, VPS37A, METTL26, ZDHHC18, FMNL1, TTC24, ZNF512, ZNF74, FUT5, UBAP1, HOOK1, GOLGA1, ZNF805, MAD1L1, BRCC3, AQP10, GARS1, CIAO1, VAPB, ZNF212, SOWAHC,
PRKCG, ACTR5, HEATR5A, B3GLCT, MTERF4, POLK, RASGRP1, PDE8A, PDIA6, MIEN1, ELOVL7, TEPSIN, SGO1, TRABD2A, ZHX2, GLT8D2, USP16, PIGB, SYAP1, MDM2, MTHFD1L, GPATCH2, SERPINA11, LGALSL, TAOK1,
MTRES1, STRAP, FDXACB1, SUMO3, TGIF2-RAB5IF, STX10, MTCL2, TSHR, RHOU, ACCS, SLC22A5, RAPGEF5, CSPP1, ZMYND12, CAMLG, KDM5B, RPL31, STIM1, LLGL2, LARP7, ANXA5, IRX3, DDX59, USP43, MRPL51,
RBPJ, APOBEC3G, RNF146, ZSCAN31, PKIG, CIAPIN1, SRSF4, NHSL3, BRF2, KCTD19, MRPL53, IKZF4, PRKAR2B, ARIH1, ADO, LSM2, ARHGAP4, ZNF699, DZANK1, TRIM23, VPS33B, LATS1, TFDP1, GSPT1, SKIC8,
PDGFRB, CITED4, IK, BMI1, SLX9, PLCXD1, SDE2, TACC1, SLC44A4, SLC27A2, BTAF1, RPL24, DECR1, LRRC42, TSSK3, TP53BP2, SINHCAF, GPR160, RPS9, RNF220, TMEM114, PRKN, LRIG3, ZCCHC10, FUS,
KCNG3, QTMAN, TAP1, ESS2, OPRL1, NFIL3, CD83, EPG5, NABP2, ACOT13, DAB2, SPAG1, ZNF622, TAF5, ILK, HEPACAM, ZNHIT3, ZNF836, PSD4, EEF1E1-BLOC1S5, PTCD1, PFDN2, BBS10, POLR1B, CREM,
COG2, MCEE, ZNF808, MMS19, XPO1, CNTROB, INCA1, SSU72, LARP4B, PDP2, NAE1, LUC7L2, RNF144A, MRPS5, KMO, ATR, ZNF486, LRIG1, PITPNA, TPRA1, TIGD2, STX18, UBE2N, IPO13, FBXO4,
SENP1, GALNS, MRPL40, MINDY1, MICOS10-NBL1, ALAD, PEX5, ELK3, MAP3K8, SLC36A3, ZNF593, NR1D1, ATP2C1, CUTC, CANX, KIF9, GDF15, CD8A, DHX34, TGFB1, CLN6, DNAAF11, PTPN4, KNOP1, HLA-DMA,
SMC2, NKX2-1, FRS2, PSMB5, PLS1, DCAKD, ELP5, ATOX1, GLDC, HELZ, CTNNB1, FLVCR2, NDUFB2, NFKBIL1, PTPN18, ITGB4, APAF1, TEAD2, BATF2, CCDC25, CRELD2, TMEM150B, SLC22A4, HIPK2, UCK1,
FEZ1, PPP1R12B, CPAMD8, JMJD4, CENPL, SLC52A2, SYS1, CBX7, UBE2B, SH3BP5L, CDS2, RESF1, SNAPC4, ESPL1, SATB1, SMIM12, ULK3, NSMCE4A, KIAA1143, CGGBP1, DKKL1, ZNF689, TRIM69, SMTN, CHSY1,
TOGARAM2, ZBTB5, PARL, MGAT5, CDH23, RHOB, LRRC37B, NT5DC2, RBFOX2, KIF18B, TAB2, ZNF670, TTC34, SP6, PDS5A, LHFPL5, GUCY1A2, PSME3, ABR, POU2F1, PPARGC1B, ARID5B, CDKAL1, API5, NUTM1,
SLC25A12, TMEM106B, SLC16A3, SAMD14, KCTD6, EPHB1, S1PR2, IPO11, ADRA2C, CTNNBIP1, COPS7A, ANKRD40, RAB37, C1D, RIOX1, SOCS3, NINJ1, JPH3, ARHGEF17, PARP1, ZNF619, KIF11, ETFA, NUP42, EEF1AKMT4-ECE2,
MRPL1, ZDHHC1, ARSK, EIF2S3, ARF5, EFL1, SYN3, UBE2W, LRRC71, CACNB1, CTNNBL1, POLG, TMEM64, RFX3, TESK1, CNTRL, LAMTOR4, GTF2F1, SLC35F2, CCNY, ANGPTL8, KCTD10, LIMD1, KIFC2, MRPL14,
CWF19L1, CARD19, FRS3, COPS2, DLX2, TRIM15, DEPP1, RDH5, SF3B2, CDK6, DBN1, NUDCD1, ADM, MDN1, SP5, QPCTL, MPP2, KLHL24, CYP19A1, STARD3, NAT10, NSD2, MBD3L1, F2R, GTPBP1,
LIG4, RPP38, ZMYM2, MRPL35, HOXB5, NPY1R, EGLN3, SIAH1, ZNF644, H2AC18, LYPLAL1, C8G, SORBS2, DDX19B, PSMA2, SRSF11, UPP1, NOLC1, TREX1, SPTBN1, BNIP3L, NOL12, CNKSR1, FGF18, LMBR1L,
NKD1, COL27A1, OFD1, LRRC59, PRSS48, TUBB, TMEM179B, MRPS10, TIMCC, RICTOR, IAH1, AMN, TRMT6, TSPAN6, FAM114A2, TRIB3, CNEP1R1, RSPH3, C5AR1, SUPT3H, SETX, HERC4, SCN3A, LYSMD3, ACOT7,
INTS12, NOL3, TMEM39A, XRCC5, SLC12A9, S100A13, CCDC74A, GPER1, NUP43, ECSIT, NEDD8, FRMD5, PTPRO, PON3, EFNA3, CXXC5, BTBD10, ADAMTSL4, NBPF9, GABARAPL1, NRL, MOB1A, RUBCN, TMEM186, ARSB,
TTC39A, WIPF2, NUP35, MAPK1, PSMB7, CLYBL, ABHD14A, OSCP1, ALKBH3, ZBTB24, PIM3, ZSWIM7, ECHDC1, RNF227, RHOC, KCTD3, COG6, NRN1L, RPL36, SUDS3, SH3BP4, ZKSCAN8, ACAP2, PGRMC1, TMCC1,
RUFY3, GDF5, HMMR, SEMA3F, GTF2H5, PRKAA2, TRIO, FUZ, KLHL7, CBX1, IFT81, HMGB2, SEC61A1, EHHADH, SPAG4, ADGRA3, UQCC5, OAT, AADAT, TOP1MT, TOR4A, FICD, FUT6, UBE2V2, GTF2IRD1,
ASPHD1, S100A2, EXOSC3, TBPL1, PEX11A, SERTAD3, MYCL, TIGD1, MTG2, GPR63, COMMD8, IGLV1-51, SRGAP1, PCSK6, SAP30, RTTN, CFAP251, RWDD2A, ZNF235, INTS1, PLEKHO2, LRRC8D, ASL, TSR2, HBP1,
ZFC3H1, METTL21A, CSGALNACT1, TDRP, PRKD3, H2AC21, FTL, GTF3C3, STUB1, OPN3, CCDC30, RNMT, ZNF664, POLB, ST6GALNAC2, FAH, PRDX5, MOGAT2, GRPEL2, RCOR3, SEC24B, ARHGEF1, EPDR1, ANAPC10, MAD2L1BP,
SYN1, LRRC20, MTMR4, DOHH, CREBRF, MRPL58, CDK5RAP3, MAGT1, MIEF2, DNAJB9, YBX1, H3C1, TYRO3, KANTR, ISM1, SMS, MSX1, FXR1, DAND5, MTFMT, MARCHF9, ITIH4, MRM2, CBLB, YWHAB,
IGLV3-19, ASPDH, DDX41, IRF5, PNO1, PNP, TSPAN12, LSM8, PLIN4, GRK3, ARHGAP5, DYM, MVB12A, MYPOP, MRPS34, KIAA1671, FCHSD2, ZSWIM8, TMA16, RNASET2, DNAH7, THEM4, RHBDD3, PHC2, NDUFB6,
RAD51AP1, TBC1D22A, ZNF528, HSD17B7, STOX1, PLOD2, DENND10, PIP5K1C, CCDC3, PPCDC, SFXN1, ACTB, ZNF480, GCAT, ZNF554, WSB2, CEMIP, ALDH4A1, BBS1, SOX9, MRPL50, PIBF1, ALOX12B, TMED1, AOC2,
FANCI, DMTN, UBE3D, EIF4EBP1, ODF2, ZMYND8, ETNK1, SLC34A1, DNAJC18, TOLLIP, P3H4, NMU, ATRX, METTL18, TBC1D10A, RABL2B, UBE2Q2P16, FPGS, HAGH, RPP25L, MATCAP1, DIP2B, ERV3-1, FDX2, RBBP5,
TOX, ANKHD1-EIF4EBP3, UBE2A, SIK2, GOSR2, SGK1, MAGI3, TPD52L2, ZNF570, TTC4, PSCA, NMNAT1, ADRA2B, DOC2A, EPC1, CISD3, SSUH2, ZC3H3, N4BP2L2, ZNF425, PFKFB3, GMNN, CFAP276, AARSD1, DBNL,
ZSWIM9, LFNG, ABCC5, COX7A2, MRPS27, NFIC, ESRP2, LMBR1, SEMA4G, FAM13B, EIF1AD, TYW1, SERF2, NUP214, RPLP1, ZNF721, FTO, INTS7, PRMT3, TMUB1, CHD3, SBK2, ZNF527, LTO1, NEK7,
RPL26L1, DHRS13, IGLV3-32, MGAT4B, CFLAR, NCOA5, MAP1S, ZC3HC1, GAN, GLS, IST1, UPRT, FOXC1, ZNF395, MRPL45, MON1B, MPIG6B, SEMA3C, RPL10, PLCB4, SGK3, SAR1B, TRAV2, ZGPAT, MRPL39,
TIPE1, ANO3, PHF1, DRC9, PRELID3A, PRPF8, CDH2, FAM204A, HILPDA, MSI2, GRB7, KIAA0232, PITPNC1, TRAPPC2, SIRT4, CYSRT1, TCF3, CENPO, SPATS2L, ZNF296, SGPL1, OTUD3, PELI3, ST6GALNAC4, LTA4H,
MED29, ZKSCAN7, NBR1, IFNGR1, LUC7L3, SNRNP40, MAPKBP1, SNX3, CYB5R4, TMEM143, ECE2, NPDC1, FAM222B, LIG1, ZBTB43, PPM1K, VPS37C, PITPNM3, SLC35E2A, KIAA0319L, PPT2, ISG20L2, PXMP2, TRIM7, EXOSC5,
VPS37D, ADAMTSL5, RANBP9, CYB561D1, ZNF778, NHSL1, ATP6V0B, IRF2BPL, FBXO43, FRY, TBC1D13, SLC22A10, MISO1, PRAG1, ZNF548, TOPORS, ZNF136, TMED10, ATF7, CCNF, GASK1B, CCDC63, RSU1, ZNF205, MED9,
NKIRAS2, GGPS1, HNRNPUL1, ZMYND11, EZR, ZCWPW1, MMP14, ZNF496, SLC35D2, CCDC28A, IQGAP2, SEC16B, CNPY4, BTG1, SCN2A, NPHP3, WSCD2, EXOSC9, ZNF707, UTRN, SAT1, ZNF543, BORA, TPMT, ATL2,
NDUFS2, CRLF3, CALD1, TOMM40L, PARP9, EIF2B4, PFN1, TRPT1, BAZ2A, KIAA0513, SHANK2, AKAP13, PHPT1, BCORL1, UBXN2A, SCAP, CSAD, C6orf47, PCTP, PURB, ETFDH, MED24, RRP1, SUGT1, PIERCE2,
ERGIC3, SMARCAL1, SORBS1, ECH1, OSBPL6, FASTKD1, ITGAL, NOL9, SPRY1, GNA11, FLRT3, PRLR, BRWD3, BOLA3, SNRNP27, HPF1, CRIM1, MLYCD, SMIM13, CNTD1, IQCH, MTIF2, CASZ1, LRP10, MYDGF,
EIF3G, HAMP, CTDSP1, CRELD1, VTI1B, FBXL8, COMMD4, ST3GAL6, CIPC, S100A11, MECR, GABARAPL2, BUB3, MAGIX, PIGH, RBM12B, CCZ1, TNFSF12, SYNRG, RABAC1, NSMCE3, C11orf65, MAEA, NUP107, NDUFAB1,
CREBZF, ACSL6, CLCN2, RMI2, ADD1, ATE1, PRDM11, TICAM1, ZGRF1, ARHGAP22, DDX11, PIM1, ARRDC3, TBC1D8, IGFBP3, SLC7A7, HSDL1, ADSL, RUNX2, SETD1A, DPYSL2, ESR2, ADD2, PACRGL, LIMS1,
BRCA2, KLHL28, TAFA2, KYNU, SVIL, ABCA4, EEF2K, ZNF830, KIFC3, RASAL2, AP2A2, EIF4A1, ST3GAL5, SMPD2, RAD9A, GADD45GIP1, ENTPD2, TECPR2, MRPS35, CHMP4C, FKBP10, ATP5F1C, TEX10, MED18, CIRBP,
ATP6V1H, NEK10, HES4, GON7, TNRC18, ZNF765, VWA7, BANF1, PPCS, IL34, NKX6-3, TMEM91, UBALD1, PTGES3L, MAP3K13, UBFD1, SUPT4H1, MSRA, COX5B, PRPF38B, MCAM, RPL14, ZNF691, PLAA, TRNP1,
LDLR, EIF5B, POGLUT2, SPATA33, DPCD, SPESP1, SLC2A1, MEGF8, PRPF3, SLX4IP, CHD1L, GPD1, RNF215, GSTK1, EFR3A, KIF14, UGT2A3, APPL2, GRM2, ELAPOR2, NR5A1, TBC1D10B, SYVN1, DYRK4, NOB1,
NADK2, SMAD7, MEPCE, NEMP1, KIF20B, SNAP47, ZNF773, ARPC1A, DET1, PSMD7, CDCA4, C19orf12, ZDHHC8, OSGIN2, FNBP1L, RRP7A, SLC25A33, ZNF526, SDHAF3, SS18, PRSS35, PKLR, USP48, TRGV3, OCRL,
LIN52, CUL2, CCDC87, DCP1A, DHX33, MARK3, RYBP, NOL11, ESYT3, TSPAN4, MRRF, ZMPSTE24, ARV1, SRF, CLDND2, HPS1, MFAP2, TSPAN8, ABCB6, CHML, UBB, POR, FASTK, EVA1B, CASKIN2,
PHIP, RHBDF2, INPP5K, RAB20, ASNS, GNB2, NEURL3, PGK1, PSPH, SNRPB, C9orf72, CD2BP2, PRSS51, NMD3, SPC24, DNAJC24, MAPK8IP1, JUN, CYP51A1, SIAH2, HOXA5, DIO3, AP3D1, RBM25, ABCC11,
TCF12, H4C1, IGHMBP2, CPEB3, RNF7, NSRP1, ARRDC2, GOLPH3, TMEM94, ZNF770, PRRT1, C19orf73, FHL2, MLH1, SRCAP, VEZF1, UBL5, TMF1, R3HDM2, CFAP410, CTCFL, KLRG1, ZYX, PYCR1, URI1,
IPPK, GBA1, FIRRM, FBXL9P, SF3A2, USP8, NUDT1, HSD17B11, PYY, SLC8A2, NKAIN4, EEFSEC, MBP, ICAM2, SHOC2, RPP30, ACY3, SLC22A3, PDE5A, TBX1, SAGE1, ADAMTS15, PPIH, RBIS, ASB3,
PPID, MYADM, C17orf58, HMSD, HDAC7, ATXN2, ORC6, PCGF3, GRHL1, SGMS2, LOC102724560, TAF1D, TTI2, SLC25A3, TRIB1, UNC119, CFAP99, SLC4A1AP, SCN1A, CPEB4, HARS1, HOMER2, DDB2, RPRD1A, TMEM253,
COPG2, BOLA1, TPCN1, HASPIN, DDX3Y, FBXO28, SRSF8, WDR26, LSM12, NDUFS6, MTG1, COPS6, ZFAND5, RUSF1, LYPD6B, DRC10, PHTF1, SMYD4, RASL10B, FBXO34, FARP1, TCERG1, SLX4, DDX1, RHOT1,
RHOF, IGLV10-54, PSMD13, PIR, NRBP1, PIGF, MYOF, GHR, METTL22, FSIP2, B4GALT1, HEYL, HSBP1, PHB1, NDUFAF3, ATP5IF1, YJU2, RIC8A, TRPC1, FAM149B1, HCFC1R1, FOSB, PHLDB1, LARGE1, CBLC,
RERE, ATXN7L1, MTARC1, TMEFF1, KMT5A, SPOUT1, MCTP1, ECD, NUDT9, LIPA, DTX3L, HEY2, YIPF2, TMEM63A, PIKFYVE, BCL2L1, ASTE1, HDIP1, ZBTB49, SLC33A1, ANP32A, ZNF226, NAP1L4, CHP1, MPDU1,
ATG9A, MTA1, ANKRD13A, MED10, RCOR2, SUN1, RPL13A, BMAL2, DDAH2, IL17RD, MIA2, THAP8, WDR7, HBS1L, LIAT1, RSRC1, OVCA2, PAH, ANKRD13C, PKN1, USP14, HIP1, NOC3L, QRICH1, PLPBP,
MARCHF3, ELF3, UBE4B, NFU1, PIGBOS1, DYNC1LI2, ATF5, TUBGCP5, CSNK1E, SPRY4, CTNNA3, PICALM, SURF2, ATP6V1C1, SPPL3, CDIP1, RRAS2, HMGXB4, UNC13A, CRTC3, UTP18, HNF4G, RTL9, SNRNP48, PHGDH,
ZDHHC2, SEPTIN2, SLC16A5, BLOC1S5, SPCS1, SLC17A7, ZNF211, ABHD11, PDS5B, RPS26, TTC21B, AGAP2, CRTC1, SLC44A1, SMARCC1, SEM1, IDH3A, PRKD2, TIGIT, PRR3, PCLAF, RHBDD2, ANKRD36, SEPHS1, TRGV1,
XBP1, MPHOSPH8, SHB, DAGLA, GTF3C5, RABGGTA, ACTR1B, GPR3, DEK, ZFP1, PLD3, PARG, FAM187A, ITGB5, PTPN1, GINS3, TMEM127, PML, CACNB3, ZNF799, ARL6, REEP6, SLC20A2, ZNF614, EIF3B,
HLF, CAMTA2, TRAPPC12, PLCG1, DNAJC4, BTBD19, HTR5A, RMDN2, UBE3B, ZNF419, RHCG, DENND1A, TNFRSF8, HSCB, NCAPG, WWC1, ZNF184, GCLC, SMLR1, ACSM2B, UBXN1, INCENP, ABHD12, KIAA1191, SLC2A3,
RPP40, ACSM1, BBX, RASD1, HSPA4, CEP104, TSLIG3C, SMIM20, VTI1A, BCL2L2, IMPDH1, ZNF780B, ACP6, HLCS, ZNF341, ZNF609, SATB2, MEIS1, TK1, WRAP73, PDE2A, MEIG1, EMG1, COX7A2L, KRABD5,
PLEKHG2, DNAJA1, ARPC3, AK9, MPLKIP, MAPK6, AATF, METRN, PREPL, ARHGEF18, FKSG59, DNAAF1, TMEM161B, NPPB, FAN1, HNRNPC, TRIM8, PLAC8, INO80D, NGLY1, NME9, SRSF1, SEMA3D, DYRK2, EPS8L1,
PIAS2, RBM15B, BORCS7, RBFA, HNRNPA3, WDR37, STK17B, SAMD4A, CHD8, SEPTIN5, NUP153, RPS6KB1, HID1, PIK3IP1, BLOC1S4, COPS5, RHOQ, IGHV7-81, CNOT1, MUC1, PRIM2, TGIF1, TPM3, SCO1, GPKOW,
PEX14, HEMK2, TBX21, SUMO1, TRAF7, EWSR1, NCOA4, GLS2, TFAM, ZC3H6, MIB1, ANG, FAM177B, ARFGAP3, ZBTB12, PTS, LACTB, RNF11, LNX2, BBS4, CCDC175, ISG15, PANK3, PAK2, MORF4L1,
CHUK, TFRC, SPMIP6, PCBP4, TRAPPC13, BCL2L11, NLGN2, FBXO36, GGCX, CCND3, LMAN2L, ZNF615, ASAH2B, P3H3, OTUD4, KLHL5, STAG3, LRP3, ELOA, ZBTB39, ASCC2, KCTD18, INSIG2, TPD52, ZNF251,
ACE, FIG4, MRPL41, RFXANK, NOMO2, INTU, ADNP, KDM5A, DNM1, RTKN2, PODXL2, SLC22A31, CDC27, ADRA2A, ZAP70, DIXDC1, GSK3A, RAD17, STK11, AFP, CIZ1, SLC27A5, GGACT, LYNX1, GPHRA,
KPNA6, CDKN2D, PGAP4, STK36, ZFAND3, SPACA9, DRC4, KDM3B, PPIF, CARF, RARS2, PLEKHA8, TAMM41, HDAC10, SPTY2D1, DRC2, SLC22A16, IL6R, ACSS2, NUMB, HMGN3, TTL, FGD4, ENTPD4, GABBR1,
IER3IP1, UBL7, OTOP2, S100P, C4BPB, EMC8, CNOT6, CD72, STX4, EMC4, UBE3A, PLEKHA3, STIL, TLK2, RHPN1, KLHL26, UBTD1, ANKLE2, RNF166, TOX3, LPGAT1, PNPLA8, FSAF1, TMEM129, RPL23,
SAE1, SNX24, ZFR, SLC25A21, RALGAPA1, ITGA7, GNPDA1, ATL1, PAK6, MCAT, ABHD16A, NDUFB5, UBXN4, RSL24D1, SRRM3, CRKL, TXNRD1, CKAP5, CACTIN, ZNF610, SLC37A2, SCLT1, INTS15, COA6, ARMC7,
RPAP3, COX14, ARRB1, ANKMY2, GCNT1, TCIRG1, RPL22, CES1, GGA2, HACL2, UBE2S, LAMB2, RPS4X, C2CD2L, YWHAQ, C2CD4A, CALCOCO2, C2orf42, YWHAH, TXNDC12, LSM1, PHLDB2, MISP3, APEH, PSMB8,
DNAJB12, BIVM, FGFR2, TPGS2, CCND1, SORL1, PURA, FAABTP, PIK3CA, SYT7, FAM220A, DDX60L, SF3A1, RRP12, VAMP2, WBP1, AMT, CDKN3, AARS1, EIF5, FHIP1A, KLHL11, PIGK, AKAP19, CHMP3,
VAMP8, NKIRAS1, CUL3, CFAP44, CLDN6, ATP5F1D, CYB5B, DGCR8, S100A10, TUT7, ZC3H7B, HBEGF, PCF11, OSGIN1, CIMIP2C, PYGL, PLD2, CYB5D1, RBBP6, UROD, NCSTN, P2RY2, PGM3, NDRG1, RNF25,
AKAP3, EIF4EBP2, SPG11, CDK4, RAD50, CCZ1B, GPR107, CEBPD, VPS33A, HSF4, PCGF2, TNNT1, SLC27A4, PCSK1, KCNS2, PEX10, HEATR1, SMARCC2, PPP1R21, TAF11, DNAJB6, KBTBD2, SLC4A7, SCRIB, MYL11,
MBNL3, ATRN, HUWE1, ALDH1L1, RGS3, KRR1, C1orf122, FAM217B, ZNF783, TSPOAP1, ITGA3, GALNT10, LYSMD1, LUC7L, SPART, EFHD1, ESAM, MYO1D, ENOSF1, ZNF24, EPS8, CBFB, AURKAIP1, UVSSA, ARRB2,
CPT1B, PREX1, WHRN, ALKBH4, APOE, RSF1, SLC16A13, TPR, MB, CLK4, TTC22, GABBR2, FOXK2, ZNF337, BPIFB2, HAUS4, ABCD3, ZPR1, ANTXR2, EIF2B5, WDR76, ATAD2B, RBM4, SLC39A5, ZSCAN29,
KCNAB2, ENPP1, SIMC1, IFT70B, POP5, ITGB2, PHLDA1, COQ10A, NEK11, NECAP1, FYTTD1, HMGN4, ICAM3, SLK, WDR11, CSNK1A1, GOLGA6A, ZCCHC17, IMP4, HMGCL, CACFD1, SEPTIN9, NUMA1, POLM, P2RX5,
KLF5, QTGAL, ETNPPL, CEP95, GK5, PCIF1, RAF1, PLBD2, RC3H1, CEP131, DSCAML1, CYP17A1, MASTL, MRPL13, BCOR, CNIH3, CMC2, ZNF620, DNAJC28, ZNF641, BAZ2B, VDAC2, CHIT1, PPP1R3C, MCM9,
PROCR, TMEM260, CAMKMT, SH2B3, ORC3, RPS23, HMGCS1, KNL1, ATG16L2, GLI1, SDC4, AGBL5, GCC1, PBX1, SOCS7, TPRKB, ARL1, RAMP1, PDE3B, ST8SIA1, USP39, RRS1, YWHAE, INPP4A, RCHY1,
ZNF267, PRSS27, M6PR, ATAD3B, SH2B2, PRRC2A, MTA3, DNER, RBM15, CCDC6, PYROXD2, DNAJC12, C6orf62, PATZ1, TRIM47, EIF3H, CSRNP1, MED12L, SPATS2, DNMT1, BARHL1, PAPSS2, TM2D3, RERG, RPH3A,
TMEM121, TMEM132A, NUBPL, ITPR1, BPHL, WDR59, MCHR1, EPM2A, BRD7, TCEANC, SNX12, RP2, CSRNP2, TRAPPC10, CEACAM1, GEMIN6, GRPEL1, IKBIP, NIPA2, TMEM139, AGO4, CTH, DNAAF8, ZNF587B, ACOT8,
AHSG, RBP5, AFMID, HNRNPU, DHCR7, MLST8, MTF1, RIPK1, GIPC2, HNRNPA2B1, GATA2, VRTN, EMILIN2, ZSCAN2, MIDN, PPP2R5B, OXR1, MSL2, AVEN, CASP3, SRP68, B4GALT5, OXSM, POLR1F, TOM1L1,
CA11, BHLHA15, SUMF2, NKAIN1, SEL1L3, MT2A, TMCO4, GNPDA2, ZNF569, ZBTB10, GPR21, MRPL34, RBM23, KIF23, ZMIZ2, FAM234B, TRIM74, ZNF605, GNAI2, ARL6IP1, MFAP1, RAB7A, CUX1, AGXT, INO80C,
MTUS2, DTD1, TRBV14, NHLRC4, SNU13, CHRNA7, POLD3, DHX40, INPP1, MAOA, KPNA3, SPATA24, NDUFV3, TRAPPC11, CLCN7, POLR3K, PMM1, DPP3, FBLN1, REG4, FARS2, TTC23, ZNF574, FMNL2, MOCS3,
CGRRF1, KRI1, RNF169, CRIPT, ST6GAL1, RNF187, HIF1AN, MYBL1, ANKRD50, GORASP2, BLOC1S6, SPINDOC, TEX261, TLE6, HMGN1, LRFN2, ROR1, MAPK8IP3, LCK, DTD2, RTCA, LPAR6, UBIAD1, SEPTIN8, COPZ1,
ERCC3, UNKL, MLLT1, IL5, EFHD2, ARFGEF2, CAMK2B, ANO6, TYMS, PLEKHH1, GINS1, BST2, HTD2, EIF2AK2, TNFAIP2, ENDOV, RYK, PAQR9, LPCAT3, HTR7, SEMA3B, FBXO3, MKNK1, CNOT12, DUSP1,
LASP1, CEP68, TIMM50, HHEX, TOGARAM1, C1QBP, SETMAR, COG5, MRPL37, TFCP2, BUD13, LARS2, CLEC16A, MICALL1, IQCK, EGR1, ARHGEF19, NHLRC1, NEU3, PCK2, MLLT6, TIPIN, RUMY4, TRGV2, ZNF292,
HCCS, YTHDF1, PHYHD1, THOP1, HES1, CMPK2, HRAS, COPB1, ZNF592, UBE2I, ZBTB26, ACTL6B, TTR, FH, ITGA2B, PTCH1, NALF2, TRAV41, SMOX, ZFY, NAV2, FBXL17, BET1L, ZNF225, CHMP4A,
PIK3R5, TAF12, TSSK6, CARINH, FADS2, GRB14, PSORS1C1, ATP7A, CBLL1, SLC27A1, ASGR2, LRR1, ZBTB35, BCL11B, MIDEAS, LRAT, DNAH10, PANK1, CTIF, PGRMC2, SLC25A28, TYW3, OGFR, MRPS12, GPN1,
RPL9, IFRD1, ZMYM5, PWP2, RAB26, CUL9, LRRD1, TIAL1, ZDHHC12, GABPA, CDC26, PARM1, STK10, H2BC17, POMZP3, ZC3HAV1L, PRUNE1, MIS18A, VWA5A, RPS10-NUDT3, PPP4R3A, SSNA1, PFKFB4, THSD4, SPIN1,
PTPN21, NET1, TASOR, TKT, ARMC12, FLNA, ATP11B, PHRF1, CASTOR3P, FAM117A, THOC2, NDUFC1, IL17D, MAN1A2, AKAP11, SCAMP1, WDR38, SESN1, TBK1, CXCL12, LNP1, PXN, TNK2, NEK2, IFT122,
NUCB2, RASA2, SQLE, UQCRC1, CCDC121, PLEKHF2, KCNT1, FDXR, CHTF18, ZNF250, KLF7, BCS1L, SLC39A4, DHX8, POLR2M, ZBED11, VWA1, EP400P1, PHOSPHO2, DYNC2H1, SPNS1, AGO2, GCH1, BCKDHA, DFFB,
PIGU, HMCN1, SLC19A1, NLRX1, TBC1D16, GALK2, SETD6, TLCD2, CCS, NDUFAF5, UBE2G2, TMEM131, MAFF, RNASEH1, LRP12, PANK2, TRMT61A, JSRP1, RAMAC, KCNH6, RAB9A, PFN2, SERTAD2, CAPG, ATP6V0D1,
METTL14, PRKCSH, AKR1C3, CAPZA2, DAAM1, A1BG, MORN5, YTHDF2, EPHB6, FNBP1, UBE2F-SCLY, MSL3, KLK10, SIGIRR, ELP6, CRCP, TMEM223, C6orf89, OMA1, KCNH1, ALAS1, PIERCE1, OGFOD2, RFLNA, CHMP4B,
EI24, SNAPIN, ZNF100, ACOT6, CYP2U1, ODAPH, SPA17, UVRAG, COPS3, INTS8, ZC3H12A, HMOX1, ACHE, CINP, SF3B5, LHPP, CREBBP, NEIL2, ING4, BBOX1, IDE, RPS6KA4, SPIN2B, LATS2, ZSCAN10,
NME2, MIGA1, GTF2H2C, NKAP, ZNF468, SDF2, ACP1, MPV17L, RAD52, H2AC11, SCYL1, LACTB2, CRIP1, GRIN2C, HOGA1, TMEM161A, CCDC59, ABCC12, CAPN1, PGD, IVD, ZNF813, POLR1A, ZMYM4, DCUN1D3,
SLC39A3, CDC14A, ORMDL3, DGLUCY, CDC6, PCDHB16, MEF2A, TXNL4B, TFIP11, CACNG2, RB1CC1, SLC35A2, ZC2HC1C, MRPL27, SVIP, HECTD3, SC5D, SLC27A3, DCXR, C10orf90, DYNLT1, FZD3, LRRC34, C17orf75, PLEKHG4,
GGA1, NSMCE1, LIMCH1, PRKRIP1, ANO10, IGF2R, GSTZ1, PTPN12, MRPS33, ZC3H11A, COQ8B, ARID4B, MORN4, BBC3, RCC1, TMC4, SERPINF1, HOXD1, ZEB1, SPTLC3, FTCDNL1, ALG10B, CERCAM, TPM1, CSTF1,
TIGD6, NIF3L1, RABGAP1L, ATAD1, ALG1, RGN, WDR53, PPP2R3B, NHERF2, THAP4, TMEM184C, KBTBD7, TUBD1, C2orf92, MAP3K6, NAA38, METTL25, SHISA5, DGKQ, ANKS3, TP53, TM7SF3, FAT1, GNL3L, GPR176,
SMO, CNNM3, CUEDC2, PHF2, CNOT10, RRN3, FLYWCH1, EXOSC1, TRUB1, TRIM41, PPM1A, NR2F6, U2AF2, FHIP2A, MICOS10, NR0B2, DSTN, PEX5L, ZNF107, AHSA2P, SNTG1, RNF2, DGKZ, COX6C, ZNF263,
ANKRD42, TXNDC9, PHETA1, CWC25, FAM47E, KCTD8, ZNF746, HADHB, LAS1L, ANAPC1, PHLDA2, BMF, EGFL7, SGF29, CMC1, CENPV, NPRL2, MZT1, SPICE1, RTN4RL1, PTDSS1, ACAD9, LHFPL4, CA13, CLU,
FBXL3, IARS1, ATXN2L, VGLL4, AKAP8L, PRPF40B, PGF, ATP5MF-PTCD1, FGFR4, QPCT, CTSB, TOB2, UTP14A, ZNF165, ARSA, STK25, DUS4L, TEN1, CD46, SERPINB8, SMARCD1, ELAVL1, RAP2C, ZNF582, SMURF1,
ZNF646, ZNF607, DGKA, ZNF34, SEZ6L2, SMIM30, SRARP, LDLRAP1, PLEKHA4, IARS2, STARD7, LPIN1, ACSM5, CLIC1, ZNF286A, BPGM, TBC1D5, C12orf57, ESPN, TEX14, CNOT11, NAA15, SIRAL1, CCNT1, FERRY3,
ADAMTS7, NFKBIB, TRIP13, OARD1, NCBP2, ZNF510, RNFT2, DNAI4, SCARB1, H1-0, ZNF66, ABCC10, HPS4, GATB, CGB1, ADAMTS13, CBFA2T3, NCLN, FAM43B, MAZ, EFCAB13, GPR137, CAB39L, CNP, CEP43,
UFSP1, RER1, RBM39, UTS2B, HVCN1, HEBP2, PNPO, RAB40C, EEF1D, ASAP1, CDKL4, BLTP1, PACS1, ANKRD39, FXN, HCFC2, FOXO6, GPR78, ORC5, RPN1, GLUD1, PRDM8, GOLGA5, MRPL20, ANKFY1,
NIP7, MRPS2, GRAMD1A, GHRHR, RANBP3, GPCPD1, COMMD6, CCDC9, FAM107B, SIPA1L1, APBB2, FBXL20, SH3RF1, PHF23, CATSPERG, IRAK2, NOG, NME4, HNRNPA1, SRP72, VMA12, DUSP28, OVGP1, MAPRE2, REN
